# GO0050869 negative regulation of b cell activation

Organism: Mus musculus
Source: miEAA, miRWalk GO mature

microRNAs (4):
- mmu-miR-136-5p
- mmu-miR-146a-5p
- mmu-miR-297a-5p
- mmu-miR-155-5p
